copper ion transmembrane transport
Escherichia coli K-12, Gene Ontology annotations

The directed movement of copper cation across a membrane.

Identifier: GO:0035434
Synonyms: copper cation transmembrane transport; copper ion membrane transport
Parent terms: is a copper ion transport; is a monoatomic cation transmembrane transport
Child terms with annotated genes: plasma membrane copper ion transport (3); copper ion export (5)
Aspect: biological process
Evidence codes: NAS non-traceable author statement

Genes annotated directly (4):
- cusA (copper/silver export system RND permease): involved in, NAS PMID:12813074
- cusB (copper/silver export system membrane fusion protein): involved in, NAS PMID:12813074
- cusC (copper/silver export system outer membrane channel): involved in, NAS PMID:12813074
- cusF (copper/silver export system periplasmic binding protein): involved in, NAS PMID:12813074

Complexes and other annotated entities (1):
- Cus cation efflux complex: involved in, NAS PMID:12813074

Further genes annotated to more specific terms (2):
copA, yebZ
